Human papillomavirus type 114 E1 protein (gene: E1)
Homo sapiens, Enrichr library Virus-Host PPI P-HIPSTer 2020

Set type: human proteins that interact, or are predicted to interact, with a virus or viral protein
Resource: http://phipster.org/

Genes (25):
ATM, BRCA1, ELAVL1, GRB2, MDM2, NPM1, PSMC1, PSMC5, SFN, SRC, STAT1, STAT3, TAP2, TERF1, TERF2, TK1, TRIM28, VCAM1, VCP, YWHAB, YWHAE, YWHAG, YWHAH, YWHAQ, YWHAZ
